Organism: Xenopus laevis
Source: Gene Ontology annotations
Aspect: biological process
Evidence codes: IEA electronic annotation; ISS sequence or structural similarity

Genes annotated directly (1):
- pik3r1.S (phosphoinositide-3-kinase regulatory subunit 1 S homeolog): acts upstream of or within, ISS; IEA

Genes annotated directly: acts upstream of or within, ISS (4):
- bglap.S (bone gamma-carboxyglutamate protein S homeolog)
- cpeb1.L (cytoplasmic polyadenylation element binding protein 1 L homeolog)
- cpeb1.S (cytoplasmic polyadenylation element binding protein 1 S homeolog)
- pparg.L (peroxisome proliferator activated receptor gamma L homeolog)

Genes annotated directly: acts upstream of or within, IEA (5):
- pik3r1.L (phosphoinositide-3-kinase regulatory subunit 1 L homeolog)
- syap1.L (synapse associated protein 1 L homeolog)
- syap1.S (synapse associated protein 1 S homeolog)
- tbc1d4.L (TBC1 domain family member 4 L homeolog)
- tbc1d4.S (TBC1 domain family member 4 S homeolog)

Further genes annotated to more specific terms (9):
akt1.S, grb2.L, grb2.S, insr.L, irs1.L, irs1.S, irs2.L, irs4.L, irs4.S

GO term: cellular response to insulin stimulus
Any process that results in a change in state or activity of a cell (in terms of movement, secretion, enzyme production, gene expression, etc.) as a result of an insulin stimulus. Insulin is a polypeptide hormone produced by the islets of Langerhans of the pancreas in mammals, and by the homologous organs of other organisms.
Identifier: GO:0032869
Parent terms: is a response to insulin; is a cellular response to peptide hormone stimulus
Child terms with annotated genes: insulin receptor signaling pathway (10)
